carotene catabolic process
Arabidopsis thaliana, Gene Ontology annotations

The chemical reactions and pathways resulting in the breakdown of carotenes, hydrocarbon carotenoids.

Identifier: GO:0016121
Synonyms: carotene breakdown; carotene catabolism; carotene degradation
Parent terms: is a carotene metabolic process; is a terpene catabolic process
Child terms with annotated genes: beta-carotene catabolic process (1)
Aspect: biological process
Evidence codes: IBA biological aspect of ancestor; IDA direct assay; IMP mutant phenotype

Genes annotated directly (3):
- CCD1 (carotenoid cleavage dioxygenase 1): acts upstream of or within, IMP PMID:16507088 | involved in, IBA
- CCD7 (carotenoid cleavage dioxygenase 7): acts upstream of or within, IDA PMID:15268852 | involved in, IMP PMID:15268852; IDA PMID:22422982; IBA
- CCD8 (carotenoid cleavage dioxygenase 8): acts upstream of or within, IDA PMID:16507088 | involved in, IDA PMID:22422982; IBA

Genes annotated directly: involved in, IBA (6):
- NCED2 (nine-cis-epoxycarotenoid dioxygenase 2)
- NCED3 (nine-cis-epoxycarotenoid dioxygenase 3)
- NCED4 (nine-cis-epoxycarotenoid dioxygenase 4)
- NCED5 (nine-cis-epoxycarotenoid dioxygenase 5)
- NCED6 (nine-cis-epoxycarotenoid dioxygenase 6)
- NCED9 (nine-cis-epoxycarotenoid dioxygenase 9)
